Organism: Caenorhabditis elegans
Source: WormEnrichr library GO Biological Process GeneRIF
Set type: genes linked to the term through PubMed papers that mention both

Genes (18):
aak-2, cep-1, daf-16, egl-1, elt-2, fahd-1, gcs-1, gsr-1, imp-2, jmjd-1.2, jmjd-3.1, madd-3, miro-1, nac-2, skn-1, sma-10, sma-6, vdac-1

Set: intracellular pH reduction (GO:0051452)
